hair disease
Homo sapiens, Harmonizome dataset DISEASES Curated Gene-Disease Association Evidence Scores

An integumentary system disease that is located_in hair. (Human Disease Ontology, DOID_421)

Set type: disease
Association: gene-disease associations by integrating evidence from manual literature curation
Measurement: association by literature curation

Genes (22):
- SNRPE (small nuclear ribonucleoprotein polypeptide E)
- CDH3 (cadherin 3)
- HR (HR lysine demethylase and nuclear receptor corepressor)
- RPL21 (ribosomal protein L21)
- SPINK5 (serine peptidase inhibitor Kazal type 5)
- SMARCA2 (SWI/SNF related BAF chromatin remodeling complex subunit ATPase 2)
- POC1A (POC1 centriolar protein A)
- LIPH (lipase H)
- ANTXR1 (ANTXR cell adhesion molecule 1)
- ST14 (ST14 transmembrane serine protease matriptase)
- ATP7A (ATPase copper transporting alpha)
- CDSN (corneodesmosin)
- KRT85 (keratin 85)
- LPAR6 (lysophosphatidic acid receptor 6)
- APCDD1 (APC down-regulated 1)
- WNT10A (Wnt family member 10A)
- DSG1 (desmoglein 1)
- SOX18 (SRY-box transcription factor 18)
- DSC3 (desmocollin 3)
- DSG4 (desmoglein 4)
- KRT74 (keratin 74)
- KRT71 (keratin 71)
